Organism: Homo sapiens
Source: Enrichr library GWAS Catalog 2025
Set type: genes mapped to variants associated with a trait
Resource: https://www.ebi.ac.uk/gwas

Genes (213):
ABHD6, ACOXL, ADGRA3, AFF3, AHNAK2, AIFM2, AIRE, ANKRD55, ANXA3, APOM, ARAP1, ARHGEF3, ARID5B, ARL15, ATG5, ATM, B3GNT2, BACH2, BLCAP, BLK, BOLL, C1QBP, C5, CASP8, CASTOR1,
CCL19, CCL21, CCR2, CCR6, CD2, CD200R1, CD226, CD28, CD40, CD5, CD83, CDC42EP3, CDH6, CDK2, CDK4, CDK5RAP2, CDK6, CEP57, CFAP20DC, CFLAR, CLNK, COG6, COL2A1, CPA4, CSF2,
CSF3, CSMD3, CTIF, CTLA4, CXCL13, CXCR5, CYRIB, DDX6, DENND1A, DNASE1L3, DPP4, ELMO1, EOMES, ETS1, ETV7, FADS1, FADS2, FADS3, FCGR2A, FCGR2B, FCRL3, FIS1, FLI1, FSTL4, GATA3,
GCH1, GGT6, GIN1, GMCL2, GPC5, GRHL2, GSDMB, GTF2IRD1, HCFC1, HLA-C, HLA-DQA1, HLA-DQA2, HLA-DQB1, HLA-DRB1, HS3ST1, ICAM3, ICOS, ICOSLG, IFNGR2, IFT22, IGFBP1, IKZF3, IL12RB2, IL2, IL20RB,
IL21, IL2RA, IL2RB, IL3, IL6R, ILF3, INPP5B, IQGAP1, IRAK1, IRF4, IRF5, IRF8, JAZF1, KCNIP4, KIF26A, KIF5A, LBH, LZTS1, MACIR, MED1, MMEL1, MSI1, MTF1, NAB1, NECAB2,
NFKBIA, NFKBIE, NR5A2, OLIG3, ORMDL3, P2RY10, PADI2, PADI4, PDE2A, PFKL, PHACTR3, PIP4K2C, PLCL1, PLCL2, PLD4, POU3F1, PPIL4, PRDM16, PRKCB, PRKCH, PRKCQ, PTPN11, PTPN2, PTPN22, PTX4,
PXK, RAD51B, RAG1, RAG2, RASGRP1, RAVER1, RBFOX1, RBPJ, RCAN1, REL, RMDN2, RSBN1, RTKN2, RUNX1, SALL3, SATB2, SDF2L1, SENP1, SFTPD, SH2B3, SH3PXD2A, SLAMF6, SLC9A9, SMIM20, SMTNL2,
SPRED2, SRC, STAT4, SWAP70, SYNGR1, TAGAP, TBX1, TCF7, TEC, TELO2, TIFA, TLE1, TLE3, TMEM187, TMEM235, TNFAIP3, TNFRSF14, TNFRSF9, TNIP1, TPD52, TRAF1, TRAF6, TRHDE, TSBP1, TXNDC11,
TYK2, UBASH3A, UBE2L3, VPS37C, WDFY4, YDJC, ZBTB7C, ZFP36L1, ZNF366, ZNF438, ZNF679, ZNF774, ZPBP2

Set: RHEUMATOID ARTHRITIS
